Transcription factor: INSM1 (INSM transcriptional repressor 1)
Species: Homo sapiens
Database: ChEA3 tissue library, brain
Content: genes co-expressed with the factor in samples of this tissue

Co-expressed genes (300):
DLL3, NHLH1, NEUROD4, IGFBPL1, EBF3, PCBP4, XKR7, TUBB2B, PHF21B, CHRNA3, TFAP2B, TUBB3, LZTS1, HEPACAM2, AFAP1, TAGLN3, ELAVL3, DBN1, ASCL1, NTRK1, SHOX2, CD24, GPC2, DCC, EPB41,
CDKN1C, HES6, KCNH2, EBF1, MAP6, HBD, TLX3, REM2, FSCN1, RCOR2, GMIP, PTH, KLHL35, GADD45G, SHD, DPYSL4, MARCKSL1, GSE1, MFNG, MICAL1, DLL4, TRAF4, INA, ADGRG1, EBF2,
RTN4RL2, GPR142, GDAP1L1, PHC2, KDM6B, DISP3, POU2F2, BHLHE23, GRP, TLE1, NKAIN1, NEUROG1, ZFTA, ROBO1, CSNK1E, PKDCC, CHD4, GPRIN3, TRBV7-2, UNCX, PLXNA3, NREP, TRBV6-1, KRT8P5, CHRNA1,
NKAIN4, JPT1, CRMP1, EVX1, ACTG1, CRACD, H2AC6, TUBA1A, SMARCA4, KDM1A, ARK2C, FUT7, GFRA1, PTPRS, DDAH2, CYTH2, RBP1, TP53I11, CBFA2T2, PPP1R1A, TMSB4X, RHBDL3, DCHS1, PLXNA1, H3-3A,
CCDC50, CRABP1, SSBP3, FNDC5, MYT1, PCDHB10, BTBD17, NHLH2, CACNA1H, MMP15, SMARCB1, MEX3A, NUMBL, TMSB10, BCL7A, IGSF3, TMEM169, H4C13, SCRT2, CBFA2T3, MAGED4B, THSD7A, RGMB, RCN2, CAPRIN1,
TSPAN11, VAV2, FJX1, EEF2, CCNI, MLLT11, FIMP1, CACNG4, PCDHB2, TBC1D16, CHST8, H2BC21, EFNA2, H1-10, ZSWIM4, DDR1, PKIA, TTYH3, HS6ST1, POU4F3, RHOU, FADS2, CELSR3, ARVCF, PPP1R18,
TFAP2A, CD247, ABL1, EIF4G2, CERK, TRIM28, DPYSL5, FNBP1L, H3C6, EYA2, SEMA6C, CLCN1, DRAXIN, MEX3B, NES, VAT1, CFL1, H2BC10, NRAS, MIDN, ARSF, AFDN, BAG6, ONECUT2, CELF3,
LDB1, BTG2, TNFRSF19, H3C11, H3C10, TUBB, VANGL2, PLPPR3, TRBV6-5, ATP6V1G1, SNN, FYN, DPYSL3, SPRR1A, MAFA, DDC, GTF2I, PCDHGB6, RPS11P1, YWHAQ, H2BC8, PNRC1, LRRC55, H2BC14, MT1P3,
MAPK8, ACLY, H4C2, GRM2, SBK1, DNAJB5, LHX9, H4C6, RP11-321E2.10, H3C13, C1QL4, HNRNPK, MTA2, H2BC17, H2BC5, RP11-432M8.11, SHF, RP11-546B8.6, BASP1, ELAVL2, TRBC1, TNPO1, NOVA2, LHX1, ELAVL4,
FGF18, KCNK16, ZMIZ1, ROBO3, TUBA4B, RP5-831C21.1, PPP1R17, MIB1, MAPKAPK2, MCL1, AKT1, PBX1, H3C7, STMN4, FAM89B, AUTS2, PIK3R3, TUBB4BP7, MDGA1, GLRX, SEMA6A, TUBAP2, IGFBP2, KLHDC8A, CECR2,
CYP26C1, LIMD2, H2BC12, ZNF423, H3C8, NONO, H2BC11, TP53TG3B, PAK2, H2BC6, GPR153, DLL1, PCDHB5, CYP4F10P, EIF4A1, LRRN1, TCF3, TEAD2, DLGAP4, KDM4B, H4C14, KDM5B, GPR173, SMPD3, DEFB115,
COTL1, H4C8, THBS3, ORM2, RALGDS, TMEFF1, MXD4, TMEM132A, ONECUT1, ARL5B, CHD7, SH3BP4, ZNF664, PHOX2B, SLC44A3, RBFOX2, ACER2, H3C1, TMEM121B, TRAV12-3, NR2F1, SRRM4, PBX3, LMX1B, GNG2
